iModulon: 33 iModulon
Species: Methylotuvimicrobium buryatense 5GB1
Database: iModulonDB, dataset modulome
Category: Uncharacterized
Method: independent component analysis of an RNA expression compendium
Expression variance explained: 0.74%

Member genes:
- EQU24_RS00030: DUF2283 domain-containing protein [Function unknown]
- EQU24_RS00085: prolipoprotein diacylglyceryl transferase [Cell wall/membrane/envelope biogenesis]
- EQU24_RS00190: hypothetical protein
- EQU24_RS00330: flippase [Function unknown]
- EQU24_RS00335: hypothetical protein
- EQU24_RS00340: hypothetical protein
- EQU24_RS00345: hypothetical protein [Function unknown]
- EQU24_RS00810: hypothetical protein
- EQU24_RS00880: hypothetical protein
- aqpZ (EQU24_RS00990): aquaporin Z [Carbohydrate transport and metabolism]
- EQU24_RS01020: DUF4325 domain-containing protein [Signal transduction mechanisms]
- EQU24_RS01110: hypothetical protein [Cell motility]
- EQU24_RS01140: metal-dependent hydrolase [Function unknown]
- EQU24_RS01145: 3'-5' exonuclease [Replication, recombination and repair]
- EQU24_RS01155: hypothetical protein
- EQU24_RS01185: hypothetical protein
- EQU24_RS01200: hypothetical protein [Cell motility]
- EQU24_RS01220: hypothetical protein
- EQU24_RS01225: hypothetical protein
- EQU24_RS01230: hypothetical protein
- EQU24_RS01235: hypothetical protein
- EQU24_RS01305: IS66 family transposase [Replication, recombination and repair]
- EQU24_RS01310: hypothetical protein [Defense mechanisms]
- EQU24_RS01375: hypothetical protein
- EQU24_RS01390: hypothetical protein
- EQU24_RS01415: hypothetical protein
- EQU24_RS01540: hypothetical protein
- EQU24_RS01720: hexose kinase [Carbohydrate transport and metabolism]
- EQU24_RS01730: RES domain-containing protein [Function unknown]
- EQU24_RS01750: RtcB family protein [Function unknown]
- EQU24_RS01790: heme-binding protein [Function unknown]
- EQU24_RS01955: MotA/TolQ/ExbB proton channel family protein [Intracellular trafficking, secretion, and vesicular transport]
- EQU24_RS02130: restriction endonuclease subunit S [Replication, recombination and repair]
- EQU24_RS02215: ParA family protein [Cell cycle control, cell division, chromosome partitioning]
- EQU24_RS02365: hypothetical protein
- EQU24_RS02550: hypothetical protein
- EQU24_RS02670: winged helix-turn-helix transcriptional regulator [Transcription]
- EQU24_RS02675: hypothetical protein
- EQU24_RS02780
- EQU24_RS02920: hypothetical protein [Cell wall/membrane/envelope biogenesis]
- pqqA (EQU24_RS02970): pyrroloquinoline quinone precursor peptide PqqA
- EQU24_RS02995: hypothetical protein
- mlaD (EQU24_RS03145): outer membrane lipid asymmetry maintenance protein MlaD [Secondary metabolites biosynthesis, transport, and catabolism]
- kdsC (EQU24_RS03170): 3-deoxy-manno-octulosonate-8-phosphatase KdsC [Function unknown]
- lptC (EQU24_RS03175): LPS export ABC transporter periplasmic protein LptC [Function unknown]
- EQU24_RS03235: BLUF domain-containing protein [Function unknown]
- EQU24_RS03350: type II secretion system F family protein [Intracellular trafficking, secretion, and vesicular transport]
- glk (EQU24_RS03480): glucokinase [Nucleotide transport and metabolism]
- EQU24_RS03540: 6-carboxytetrahydropterin synthase [Coenzyme transport and metabolism]
- tuf (EQU24_RS03800): elongation factor Tu [Translation, ribosomal structure and biogenesis]
- rpsJ (EQU24_RS03870): 30S ribosomal protein S10 [Translation, ribosomal structure and biogenesis]
- rplC (EQU24_RS03875): 50S ribosomal protein L3 [Translation, ribosomal structure and biogenesis]
- rplD (EQU24_RS03880): 50S ribosomal protein L4 [Translation, ribosomal structure and biogenesis]
- rpsQ (EQU24_RS03920): 30S ribosomal protein S17 [Translation, ribosomal structure and biogenesis]
- EQU24_RS03955: 50S ribosomal protein L18 [Translation, ribosomal structure and biogenesis]
- EQU24_RS04225: hypothetical protein
- EQU24_RS04380: type II toxin-antitoxin system VapC family toxin [Function unknown]
- EQU24_RS04400: hypothetical protein
- EQU24_RS04415: hypothetical protein
- EQU24_RS05220
- EQU24_RS05350: DUF29 domain-containing protein [Signal transduction mechanisms]
- bluB (EQU24_RS05370): 5,6-dimethylbenzimidazole synthase [Energy production and conversion]
- EQU24_RS05390: hypothetical protein
- EQU24_RS05625: sel1 repeat family protein [Function unknown]
- EQU24_RS05745: hypothetical protein
- EQU24_RS05915: BLUF domain-containing protein [Function unknown]
- EQU24_RS06140: chemotaxis protein MotA [Cell motility]
- EQU24_RS06180: zinc-dependent alcohol dehydrogenase family protein [Energy production and conversion]
- EQU24_RS06205: hypothetical protein
- EQU24_RS06390: IS66 family transposase [Replication, recombination and repair]
- EQU24_RS06755: phospholipid carrier-dependent glycosyltransferase
- EQU24_RS06810: hypothetical protein [Function unknown]
- EQU24_RS06820: lipopolysaccharide biosynthesis protein [Function unknown]
- EQU24_RS06825: tetratricopeptide repeat protein
- EQU24_RS06850: hypothetical protein
- EQU24_RS06855: nucleotidyltransferase domain-containing protein [Function unknown]
- msrB (EQU24_RS07070): peptide-methionine (R)-S-oxide reductase MsrB [Energy production and conversion]
- EQU24_RS07075: M18 family aminopeptidase [Amino acid transport and metabolism]
- EQU24_RS07125: hypothetical protein
- EQU24_RS07490: DUF4007 family protein
- EQU24_RS07505: hypothetical protein
- EQU24_RS07525: hypothetical protein
- EQU24_RS07530: hypothetical protein
- EQU24_RS07600: hypothetical protein [Function unknown]
- EQU24_RS07825: hypothetical protein
- EQU24_RS07965
- EQU24_RS07995: IS3 family transposase [Replication, recombination and repair]
- EQU24_RS08065: type II toxin-antitoxin system VapC family toxin [Function unknown]
- EQU24_RS08100: helix-turn-helix domain-containing protein
- coxB (EQU24_RS08255): cytochrome c oxidase subunit II [Energy production and conversion]
- urtD (EQU24_RS08465): urea ABC transporter ATP-binding protein UrtD [Function unknown]
- EQU24_RS08585: efflux RND transporter periplasmic adaptor subunit
- EQU24_RS08620: tryptophan--tRNA ligase [Translation, ribosomal structure and biogenesis]
- EQU24_RS08840: transposase
- EQU24_RS08960: hypothetical protein
- EQU24_RS09120: RimK family alpha-L-glutamate ligase [Coenzyme transport and metabolism]
- EQU24_RS09135: GHMP kinase [Function unknown]
- EQU24_RS09155: hypothetical protein
- recR (EQU24_RS09250): recombination protein RecR [Replication, recombination and repair]
- EQU24_RS09255: histidine triad nucleotide-binding protein [Nucleotide transport and metabolism]
- EQU24_RS09725: hypothetical protein
- hypD (EQU24_RS10110): hydrogenase formation protein HypD [Post-translational modification, protein turnover, and chaperones]
- fur (EQU24_RS10205): ferric iron uptake transcriptional regulator [Transcription]
- EQU24_RS10325: PEP-CTERM/exosortase system-associated acyltransferase [Secondary metabolites biosynthesis, transport, and catabolism]
- EQU24_RS10330: methyltransferase domain-containing protein [Secondary metabolites biosynthesis, transport, and catabolism]
- EQU24_RS10500: hypothetical protein [Amino acid transport and metabolism]
- EQU24_RS10550: PAS domain S-box protein
- EQU24_RS10555: response regulator transcription factor [Transcription]
- EQU24_RS10605: anti-sigma regulatory factor [Signal transduction mechanisms]
- EQU24_RS10610: STAS domain-containing protein [Signal transduction mechanisms]
- EQU24_RS10615: STAS domain-containing protein [Signal transduction mechanisms]
- EQU24_RS10775: tyrosine-type recombinase/integrase [Replication, recombination and repair]
- EQU24_RS10960: hypothetical protein
- EQU24_RS10965: phage tail protein [Function unknown]
- EQU24_RS11400: nucleotidyltransferase family protein [Function unknown]
- EQU24_RS11405: HprK-related kinase A [Post-translational modification, protein turnover, and chaperones]
- EQU24_RS11425: four helix bundle protein [Function unknown]
- EQU24_RS11525: hypothetical protein
- EQU24_RS11650: H-NS histone family protein [Function unknown]
- EQU24_RS11655: DUF2914 domain-containing protein
- EQU24_RS11685: NgoFVII family restriction endonuclease [Function unknown]
- EQU24_RS11695: hypothetical protein
- EQU24_RS11700: Txe/YoeB family addiction module toxin [Function unknown]
- EQU24_RS11850: hypothetical protein
- EQU24_RS11895: RNA polymerase sigma factor [Transcription]
- EQU24_RS11930: DUF4351 domain-containing protein [Function unknown]
- EQU24_RS11955: sulfotransferase
- EQU24_RS11970: hypothetical protein [Secondary metabolites biosynthesis, transport, and catabolism]
- cobM (EQU24_RS12015): precorrin-4 C(11)-methyltransferase [Coenzyme transport and metabolism]
- EQU24_RS12030: cobalt-precorrin-5B (C(1))-methyltransferase [Coenzyme transport and metabolism]
- EQU24_RS12035: bifunctional cobalt-precorrin-7 (C(5))-methyltransferase/cobalt-precorrin-6B (C(15))-methyltransferase [Coenzyme transport and metabolism]
- cobJ (EQU24_RS12055): precorrin-3B C(17)-methyltransferase [Coenzyme transport and metabolism]
- EQU24_RS12130: hypothetical protein [Function unknown]
- EQU24_RS12655: barstar family protein [Transcription]
- EQU24_RS12675: divalent-cation tolerance protein CutA [Inorganic ion transport and metabolism]
- EQU24_RS13010: L,D-transpeptidase family protein [Function unknown]
- EQU24_RS13015: hypothetical protein
- EQU24_RS13040: hypothetical protein
- EQU24_RS13045: ISNCY family transposase [Replication, recombination and repair]
- EQU24_RS13365: YeeE/YedE family protein [Function unknown]
- EQU24_RS13480: response regulator transcription factor [Transcription]
- EQU24_RS13500: hypothetical protein [Signal transduction mechanisms]
- EQU24_RS13885: (2Fe-2S)-binding protein [Inorganic ion transport and metabolism]
- EQU24_RS13925: protein-L-isoaspartate(D-aspartate) O-methyltransferase [Post-translational modification, protein turnover, and chaperones]
- EQU24_RS14025: type I-F CRISPR-associated endoribonuclease Cas6/Csy4
- cas6f (EQU24_RS14030): type I-F CRISPR-associated endoribonuclease Cas6/Csy4 [Function unknown]
- EQU24_RS14285: hypothetical protein
- EQU24_RS14335: hypothetical protein [Function unknown]
- EQU24_RS14350: LapA family protein
- EQU24_RS14430: heme lyase CcmF/NrfE family subunit [Post-translational modification, protein turnover, and chaperones]
- EQU24_RS14500: hypothetical protein
- EQU24_RS14565: AI-2E family transporter [Function unknown]
- EQU24_RS14630: OmpA family protein [Cell wall/membrane/envelope biogenesis]
- EQU24_RS14635: hypothetical protein [Function unknown]
- EQU24_RS14655: hypothetical protein
- EQU24_RS14705: DUF502 domain-containing protein [Function unknown]
- EQU24_RS14710: AI-2E family transporter [Function unknown]
- EQU24_RS14800: hypothetical protein [Function unknown]
- EQU24_RS14820: hypothetical protein
- EQU24_RS15035: carboxylesterase [Function unknown]
- EQU24_RS15160: efflux transporter outer membrane subunit [Cell wall/membrane/envelope biogenesis]
- EQU24_RS15570: hypothetical protein
- EQU24_RS15620: hypothetical protein
- EQU24_RS15700: CBS domain-containing protein [Signal transduction mechanisms]
- flhA (EQU24_RS15925): flagellar biosynthesis protein FlhA [Cell motility]
- fliM (EQU24_RS15960): flagellar motor switch protein FliM [Cell motility]
- EQU24_RS16030: hypothetical protein [Post-translational modification, protein turnover, and chaperones]
- EQU24_RS16185: TMEM165/GDT1 family protein [Function unknown]
- EQU24_RS16245: hypothetical protein
- EQU24_RS16380: hypothetical protein
- EQU24_RS16405: inovirus Gp2 family protein [Function unknown]
- EQU24_RS16470: type II toxin-antitoxin system VapC family toxin [Function unknown]
- EQU24_RS16500: HNH endonuclease
- EQU24_RS16505: hypothetical protein
- EQU24_RS16560: IS66 family transposase [Replication, recombination and repair]
- EQU24_RS16565: hypothetical protein
- EQU24_RS16575
- EQU24_RS16905: formylmethanofuran dehydrogenase subunit A [Energy production and conversion]
- mltB (EQU24_RS17025): lytic murein transglycosylase B [Cell wall/membrane/envelope biogenesis]
- EQU24_RS17090: hypothetical protein
- EQU24_RS17180: hypothetical protein [Inorganic ion transport and metabolism]
- EQU24_RS17190: MFS transporter [Inorganic ion transport and metabolism]
- EQU24_RS17260: RnfABCDGE type electron transport complex subunit B [Energy production and conversion]
- nifL (EQU24_RS17270): nitrogen fixation negative regulator NifL [Transcription]
- EQU24_RS17310: hypothetical protein
- EQU24_RS17365: hypothetical protein
- EQU24_RS17370: HNH endonuclease [Defense mechanisms]
- EQU24_RS17375: BrnT family toxin [Function unknown]
- EQU24_RS17465: hypothetical protein
- EQU24_RS17500: catalase
- EQU24_RS17505: hypothetical protein
- EQU24_RS17510
- EQU24_RS17560: MoaD/ThiS family protein [Coenzyme transport and metabolism]
- fliS (EQU24_RS17660): flagellar export chaperone FliS [Cell motility]
- EQU24_RS17700: IS66 family transposase [Replication, recombination and repair]
- EQU24_RS17740: glycosyltransferase [Cell wall/membrane/envelope biogenesis]
- speE (EQU24_RS17900): polyamine aminopropyltransferase [Coenzyme transport and metabolism]
- EQU24_RS17915: hypothetical protein
- EQU24_RS17990: hypothetical protein
- EQU24_RS17995: hypothetical protein [Function unknown]
- EQU24_RS18250: TetR/AcrR family transcriptional regulator [Transcription]
- EQU24_RS18375: hypothetical protein [Replication, recombination and repair]
- EQU24_RS18380: Rpn family recombination-promoting nuclease/putative transposase [Function unknown]
- EQU24_RS18475: HAD-IA family hydrolase
- EQU24_RS18485: hypothetical protein
- EQU24_RS18500: cytidyltransferase [Cell wall/membrane/envelope biogenesis]
- EQU24_RS18505: hypothetical protein
- EQU24_RS18555
- leuD (EQU24_RS18775): 3-isopropylmalate dehydratase small subunit [Amino acid transport and metabolism]
- leuC (EQU24_RS18780): 3-isopropylmalate dehydratase large subunit [Coenzyme transport and metabolism]
- EQU24_RS18830: hypothetical protein
- EQU24_RS19210: hypothetical protein
- pmoA (EQU24_RS19310): methane monooxygenase/ammonia monooxygenase subunit A [Energy production and conversion]
- EQU24_RS19320: hypothetical protein
- argJ (EQU24_RS19560): bifunctional glutamate N-acetyltransferase/amino-acid acetyltransferase ArgJ [Amino acid transport and metabolism]
- ftsL (EQU24_RS19745): cell division protein FtsL [Cell cycle control, cell division, chromosome partitioning]
- EQU24_RS19985: DUF429 domain-containing protein [Function unknown]
- EQU24_RS20270: type II toxin-antitoxin system Phd/YefM family antitoxin [Cell cycle control, cell division, chromosome partitioning]
- EQU24_RS20330: WYL domain-containing protein [Transcription]
- EQU24_RS20345: hydrogenase maturation protease [Energy production and conversion]
- EQU24_RS20365: heme-binding protein [Function unknown]
- EQU24_RS20610: ISAs1 family transposase [Replication, recombination and repair]
- EQU24_RS20650
- EQU24_RS20705: hypothetical protein
- EQU24_RS20895: DUF2335 domain-containing protein
- EQU24_RS20900: hypothetical protein
- EQU24_RS20950: ISKra4 family transposase [Replication, recombination and repair]
- EQU24_RS20990: Rsd/AlgQ family anti-sigma factor [Transcription]
- EQU24_RS21805: hypothetical protein
- EQU24_RS21830: DUF262 domain-containing protein [Function unknown]
- EQU24_RS22130
- yidD (EQU24_RS22145): membrane protein insertion efficiency factor YidD [Function unknown]
